# Elevated expression in Breast hormone-responsive cells (cell type)

Organism: Homo sapiens
Source: Human Protein Atlas

Genes (131):
- ARHGAP40 (Rho GTPase activating protein 40): (cell type enhanced, 38.0 nCPM)
- ANKRD30B (ankyrin repeat domain 30B): (cell type enhanced, 13.3 nCPM)
- IL20 (interleukin 20): (group enriched, 17.8 nCPM)
- CACNG4 (calcium voltage-gated channel auxiliary subunit gamma 4): (cell type enhanced, 29.4 nCPM)
- SCGB1D2 (secretoglobin family 1D member 2): (cell type enhanced, 457.1 nCPM)
- BSPRY (B-box and SPRY domain containing): (cell type enhanced, 85.7 nCPM)
- STC2 (stanniocalcin 2): (cell type enriched, 628.9 nCPM)
- CEP15 (centrosomal protein 15): (cell type enhanced, 122.0 nCPM)
- IRX2 (iroquois homeobox 2): (cell type enhanced, 108.8 nCPM)
- GJC3 (gap junction protein gamma 3): (cell type enhanced, 43.8 nCPM)
- UCP1 (uncoupling protein 1): (cell type enhanced, 1.7 nCPM)
- SLC39A6 (solute carrier family 39 member 6): (cell type enhanced, 533.6 nCPM)
- CYP27B1 (cytochrome P450 family 27 subfamily B member 1): (cell type enhanced, 4.4 nCPM)
- S1PR3 (sphingosine-1-phosphate receptor 3): (cell type enhanced, 22.1 nCPM)
- LYPD6 (LY6/PLAUR domain containing 6): (cell type enhanced, 63.1 nCPM)
- RND1 (Rho family GTPase 1): (cell type enhanced, 74.8 nCPM)
- AREG (amphiregulin): (cell type enhanced, 1337.5 nCPM)
- CST9 (cystatin 9): (cell type enhanced, 1.0 nCPM)
- FAM241A (family with sequence similarity 241 member A): (cell type enhanced, 175.6 nCPM)
- TM4SF18 (transmembrane 4 L six family member 18): (cell type enhanced, 73.4 nCPM)
- IER5 (immediate early response 5): (cell type enhanced, 284.7 nCPM)
- AK5 (adenylate kinase 5): (cell type enhanced, 183.9 nCPM)
- PGGHG (protein-glucosylgalactosylhydroxylysine glucosidase): (cell type enhanced, 46.7 nCPM)
- HES7 (hes family bHLH transcription factor 7): (cell type enhanced, 2.8 nCPM)
- PYDC1 (pyrin domain containing 1): (cell type enhanced, 2.7 nCPM)
- MATN3 (matrilin 3): (cell type enhanced, 9.1 nCPM)
- GRPR (gastrin releasing peptide receptor): (cell type enhanced, 3.0 nCPM)
- C17orf58 (chromosome 17 open reading frame 58): (cell type enhanced, 53.9 nCPM)
- TRPS1 (transcriptional repressor GATA binding 1): (cell type enhanced, 1683.2 nCPM)
- EVA1B (eva-1 homolog B): (cell type enhanced, 228.3 nCPM)
- WEE1 (WEE1 G2 checkpoint kinase): (cell type enhanced, 257.6 nCPM)
- ANKRD30A (ankyrin repeat domain 30A): (cell type enriched, 828.3 nCPM)
- EFHD1 (EF-hand domain family member D1): (cell type enhanced, 452.1 nCPM)
- MARCKSL1 (MARCKS like 1): (cell type enhanced, 511.5 nCPM)
- ENSG00000268643: (cell type enhanced, 4.7 nCPM)
- BCL3 (BCL3 transcription coactivator): (cell type enhanced, 163.4 nCPM)
- AR (androgen receptor): (cell type enhanced, 234.0 nCPM)
- TFAP2A (transcription factor AP-2 alpha): (cell type enhanced, 158.2 nCPM)
- THSD4 (thrombospondin type 1 domain containing 4): (cell type enhanced, 775.5 nCPM)
- EN1 (engrailed homeobox 1): (cell type enhanced, 3.0 nCPM)
- SPDEF (SAM pointed domain containing ETS transcription factor): (cell type enhanced, 167.6 nCPM)
- IL22RA2 (interleukin 22 receptor subunit alpha 2): (cell type enhanced, 1.3 nCPM)
- CREB3L4 (cAMP responsive element binding protein 3 like 4): (cell type enhanced, 60.4 nCPM)
- NEK10 (NIMA related kinase 10): (cell type enhanced, 273.3 nCPM)
- CXCL13 (C-X-C motif chemokine ligand 13): (group enriched, 509.4 nCPM)
- WNT4 (Wnt family member 4): (cell type enhanced, 52.5 nCPM)
- KLHDC7B (kelch domain containing 7B): (cell type enhanced, 5.0 nCPM)
- SRARP (steroid receptor associated and regulated protein): (group enriched, 47.3 nCPM)
- SPINK8 (serine peptidase inhibitor Kazal type 8 (putative)): (cell type enhanced, 22.0 nCPM)
- TGFB3 (transforming growth factor beta 3): (cell type enhanced, 35.1 nCPM)
- TCIM (transcriptional and immune response regulator): (cell type enhanced, 289.7 nCPM)
- IRX5 (iroquois homeobox 5): (cell type enhanced, 50.4 nCPM)
- ADRA2A (adrenoceptor alpha 2A): (cell type enhanced, 29.1 nCPM)
- HOXC9 (homeobox C9): (cell type enhanced, 2.7 nCPM)
- PGR (progesterone receptor): (cell type enhanced, 131.5 nCPM)
- HCAR1 (hydroxycarboxylic acid receptor 1): (cell type enhanced, 15.6 nCPM)
- IL20RA (interleukin 20 receptor subunit alpha): (cell type enhanced, 85.1 nCPM)
- XBP1 (X-box binding protein 1): (cell type enhanced, 3629.7 nCPM)
- LRRC26 (leucine rich repeat containing 26): (cell type enhanced, 74.9 nCPM)
- SRMS (src-related kinase lacking C-terminal regulatory tyrosine and N-terminal myristylation sites): (cell type enhanced, 4.1 nCPM)
- BATF (basic leucine zipper ATF-like transcription factor): (cell type enhanced, 344.2 nCPM)
- STC1 (stanniocalcin 1): (cell type enhanced, 159.0 nCPM)
- CHAD (chondroadherin): (cell type enhanced, 9.8 nCPM)
- AFF3 (ALF transcription elongation factor 3): (cell type enhanced, 1980.4 nCPM)
- GATA3 (GATA binding protein 3): (cell type enhanced, 487.8 nCPM)
- PRR36 (proline rich 36): (cell type enhanced, 11.1 nCPM)
- BAMBI (BMP and activin membrane bound inhibitor): (cell type enhanced, 290.5 nCPM)
- ABCC12 (ATP binding cassette subfamily C member 12): (cell type enhanced, 2.0 nCPM)
- HOXC13 (homeobox C13): (cell type enhanced, 1.0 nCPM)
- ST8SIA6 (ST8 alpha-N-acetyl-neuraminide alpha-2,8-sialyltransferase 6): (cell type enhanced, 149.5 nCPM)
- ALOX15B (arachidonate 15-lipoxygenase type B): (cell type enhanced, 50.9 nCPM)
- LMX1B (LIM homeobox transcription factor 1 beta): (cell type enhanced, 23.5 nCPM)
- LURAP1L (leucine rich adaptor protein 1 like): (cell type enhanced, 302.7 nCPM)
- RASEF (RAS and EF-hand domain containing): (cell type enhanced, 289.2 nCPM)
- SLC2A10 (solute carrier family 2 member 10): (cell type enhanced, 52.5 nCPM)
- MSX2 (msh homeobox 2): (cell type enhanced, 36.6 nCPM)
- TMEM26 (transmembrane protein 26): (cell type enhanced, 29.6 nCPM)
- AZGP1 (alpha-2-glycoprotein 1, zinc-binding): (cell type enhanced, 2494.0 nCPM)
- PTHLH (parathyroid hormone like hormone): (group enriched, 155.1 nCPM)
- XAB2 (XPA binding protein 2): (cell type enhanced, 117.7 nCPM)
- FOXA1 (forkhead box A1): (cell type enhanced, 195.9 nCPM)
- CRACR2B (calcium release activated channel regulator 2B): (cell type enhanced, 207.2 nCPM)
- APELA (apelin receptor early endogenous ligand): (cell type enhanced, 12.8 nCPM)
- GSC (goosecoid homeobox): (cell type enhanced, 1.7 nCPM)
- FOSB (FosB proto-oncogene, AP-1 transcription factor subunit): (cell type enhanced, 1691.8 nCPM)
- TTC6 (tetratricopeptide repeat domain 6): (cell type enhanced, 407.8 nCPM)
- MUCL1 (mucin like 1): (cell type enriched, 7511.2 nCPM)
- NPY1R (neuropeptide Y receptor Y1): (cell type enhanced, 35.1 nCPM)
- INHBB (inhibin subunit beta B): (cell type enhanced, 81.8 nCPM)
- PI15 (peptidase inhibitor 15): (cell type enhanced, 157.8 nCPM)
- DNAJC12 (DnaJ heat shock protein family (Hsp40) member C12): (cell type enhanced, 125.7 nCPM)
- MYB (MYB proto-oncogene, transcription factor): (cell type enhanced, 107.8 nCPM)
- TRAV13-2 (T cell receptor alpha variable 13-2): (cell type enhanced, 1.6 nCPM)
- MLPH (melanophilin): (cell type enhanced, 240.6 nCPM)
- INPP5J (inositol polyphosphate-5-phosphatase J): (cell type enhanced, 33.2 nCPM)
- NTN4 (netrin 4): (cell type enhanced, 385.8 nCPM)
- KLK14 (kallikrein related peptidase 14): (cell type enhanced, 5.5 nCPM)
- OBP2B (odorant binding protein 2B): (cell type enhanced, 4.6 nCPM)
- VSIG10L2 (V-set and immunoglobulin domain containing 10 like 2): (cell type enhanced, 23.5 nCPM)
- CYP4Z1 (cytochrome P450 family 4 subfamily Z member 1): (cell type enhanced, 21.6 nCPM)
- PLAT (plasminogen activator, tissue type): (cell type enhanced, 290.0 nCPM)
- ELOVL5 (ELOVL fatty acid elongase 5): (cell type enhanced, 563.4 nCPM)
- IRX3 (iroquois homeobox 3): (cell type enhanced, 181.4 nCPM)
- SRF (serum response factor): (cell type enhanced, 80.0 nCPM)
- ERBB4 (erb-b2 receptor tyrosine kinase 4): (cell type enhanced, 2747.5 nCPM)
- HSPB8 (heat shock protein family B (small) member 8): (cell type enhanced, 308.1 nCPM)
- IGSF22 (immunoglobulin superfamily member 22): (cell type enhanced, 11.1 nCPM)
- GLRA3 (glycine receptor alpha 3): (cell type enhanced, 55.4 nCPM)
- SUSD3 (sushi domain containing 3): (cell type enhanced, 51.8 nCPM)
- PNMT (phenylethanolamine N-methyltransferase): (cell type enhanced, 43.4 nCPM)
- SHISA2 (shisa family member 2): (cell type enhanced, 42.2 nCPM)
- DLX2 (distal-less homeobox 2): (cell type enhanced, 3.3 nCPM)
- TFAP2B (transcription factor AP-2 beta): (cell type enhanced, 96.5 nCPM)
- PAWR (pro-apoptotic WT1 regulator): (cell type enhanced, 525.6 nCPM)
- SIGLEC15 (sialic acid binding Ig like lectin 15): (cell type enhanced, 6.6 nCPM)
- UGDH (UDP-glucose 6-dehydrogenase): (cell type enhanced, 439.4 nCPM)
- UGT2B11 (UDP glucuronosyltransferase family 2 member B11): (group enriched, 24.4 nCPM)
- TRIL (TLR4 interactor with leucine rich repeats): (cell type enhanced, 12.1 nCPM)
- ARSH (arylsulfatase family member H): (cell type enhanced, 2.0 nCPM)
- GALNT6 (polypeptide N-acetylgalactosaminyltransferase 6): (cell type enhanced, 79.1 nCPM)
- TBX3 (T-box transcription factor 3): (cell type enhanced, 236.9 nCPM)
- ZNF689 (zinc finger protein 689): (cell type enhanced, 55.2 nCPM)
- CYP4F22 (cytochrome P450 family 4 subfamily F member 22): (cell type enhanced, 23.9 nCPM)
- SCUBE2 (signal peptide, CUB domain and EGF like domain containing 2): (cell type enhanced, 139.7 nCPM)
- SERTAD3 (SERTA domain containing 3): (cell type enhanced, 115.7 nCPM)
- CYP4F8 (cytochrome P450 family 4 subfamily F member 8): (cell type enhanced, 2.9 nCPM)
- ESR1 (estrogen receptor 1): (cell type enhanced, 507.0 nCPM)
- VTCN1 (V-set domain containing T cell activation inhibitor 1): (cell type enhanced, 152.7 nCPM)
- MGP (matrix Gla protein): (cell type enhanced, 10283.4 nCPM)
- GFRA1 (GDNF family receptor alpha 1): (cell type enhanced, 84.9 nCPM)
- SCGB2A2 (secretoglobin family 2A member 2): (group enriched, 1297.6 nCPM)
